GO term: Ndc80 complex
Species: Rattus norvegicus
Database: Gene Ontology annotations
Description: An essential outer kinetochore complex involved in the attachment of microtubule ends to the chromosomes during mitosis.
Identifier: GO:0031262
Synonyms: Nuf2-Ndc80 complex
Parent terms: is a protein-containing complex; part of outer kinetochore
Aspect: cellular component
Evidence codes: IBA biological aspect of ancestor; IEA electronic annotation; ISO sequence orthology; ISS sequence or structural similarity

Genes annotated directly (4):
- Spc25 (SPC25 component of NDC80 kinetochore complex): part of, IEA; ISS; IBA; ISO
- Nuf2 (NUF2 component of NDC80 kinetochore complex): part of, IEA; ISS; IBA; ISO
- Spc24 (SPC24 component of NDC80 kinetochore complex): part of, IBA; IEA; ISO
- Ndc80 (NDC80 kinetochore complex component): part of, IEA; IBA; ISO
